Organism: Mus musculus
Source: DIANA-TarBase v9

Targets supported by HITS-CLIP (3):
Atp5f1b, Ccdc61, Ncbp1

microRNA: mmu-miR-582-5p
